Organism: Rattus norvegicus
Source: miEAA, miRWalk GO mature

microRNAs (4):
- rno-miR-1-3p
- rno-miR-21-5p
- rno-miR-290
- rno-miR-328a-3p

microRNA set: GO0007204 elevation of cytosolic calcium ion concentration
